Organism: Homo sapiens
Source: miEAA, miRWalk GO mature

microRNAs (28):
- hsa-miR-103a-3p
- hsa-miR-10b-5p
- hsa-miR-1226-3p
- hsa-miR-124-3p
- hsa-miR-1301-3p
- hsa-miR-155-5p
- hsa-miR-16-5p
- hsa-miR-181a-5p
- hsa-miR-185-5p
- hsa-miR-186-5p
- hsa-miR-192-5p
- hsa-miR-200a-3p
- hsa-miR-21-5p
- hsa-miR-214-3p
- hsa-miR-215-5p
- hsa-miR-221-3p
- hsa-miR-30a-5p
- hsa-miR-320a-3p
- hsa-miR-320c
- hsa-miR-331-3p
- hsa-miR-335-5p
- hsa-miR-34a-5p
- hsa-miR-455-3p
- hsa-miR-484
- hsa-miR-532-3p
- hsa-miR-744-5p
- hsa-miR-769-3p
- hsa-miR-92a-3p

microRNA set: GO0009950 dorsal ventral axis specification
